Organism: Homo sapiens
Source: ChEA3 tissue library, muscle
Content: genes co-expressed with the factor in samples of this tissue

Co-expressed genes (300):
TTLL6, TRPM8, ABO, SLC22A2, C18orf63, CHRNA7, CLXN, BEND4, EVX2, GPR63, TEX15, HHLA2, INAVA, LRRC37A11P, CR2, ATP10B, SLC30A10, ORC6, RP11-313J2.1, DSG4, CCDC178, RBM47, ACP3, SSX6P, SLC18A1,
LRIT2, MMS22L, PCLO, CCR6, FBXO24, COL6A5, EPHA10, GABRG3, KSR2, XKR7, KCNQ2, GABRB3, SH2D4B, FCRL3, TESMIN, TCAM1P, CDH7, ADAMTS20, XRCC2, CFAP65, STXBP5L, FIRRM, SPC25, RGS13, GRID2,
C4orf50, E2F5, GLYATL1, UGT8, KLHL1, NOL4, FHAD1, DCC, RP4-791C19.1, GNGT1, HOXD11, CHST9, HTR2C, TMPRSS4, RP11-465B22.3, GPRC6A, CFAP92, RP11-308D16.2, AC005281.1, SRRM4, NHLH2, ESCO2, DNAH6, VN2R3P, LRTM3,
AGGF1P2, CTD-2311M21.2, MYB, RP11-331G2.6, BOD1L2, CCDC144NL, ANKRD18B, ANKRD36BP2, ROCK1P1, ABCC13, ZNF72BP, DLGAP2, CYSLTR2, HHLA1, PTPRVP, CFAP47, SVOPL, ATP13A4, SLC6A14, ADARB2, GNG4, ST8SIA3, C1QTNF6, RAB6C-AS1, GRIN2B,
RP11-726G1.1, LRRK1, ELAPOR1, NPB, RP11-341D18.2, PCSK5, RGSL1, XKR4, GOLGA8F, ANKRD20A8P, REXO1L1P, RAB11FIP4, TOPAZ1, TPTE, ANKRD18DP, OR2H1, CSMD3, GXYLT1P4, HYDIN, TUBB8, C13orf42, TBC1D32, FAM135B, NTRK3, USP33,
IYD, GABRA1, ABCA13, TBC1D29P, CDX2, RAD51AP2, SPMIP8, ZNF804B, POU2AF1, DGCR5, ARMC3, SPATA31D5P, ANKRD20A3P, MYT1, TCP10L3, SKINT1L, PABPC1P13, ANKRD20A11P, SLC44A3-AS1, SCIN, OFCC1, PRAC2, AC009299.4, AC008132.13, TMEM45A,
RFX4, SCML4, MAB21L3, FOXD4L5, MC2R, ABHD12B, FAM111B, SMC1B, RP11-122L4.2, PRAC1, ZNF355P, SLAMF7, POTEI, TBC1D8B, AC105342.1, KCNK10, FRMPD2, GOLGA8CP, GAD2, RP11-526D8.7, BLOC1S6, RP1-274L7.4, SEMG2, CDKL5, DCAF8L2,
AC125634.1, MIPOL1, MROH2B, ZC3H11D, SLITRK5, BCRP2, SFTPB, OR11A1, EVX1, CCNYL2, CDC27P1, CHIAP2, CUBNP1, TOX3, MORC4, KLHL6, TPM3P9, SULT1B1, GABRG1, LPA, CPN2, SACK1F, TNFRSF9, RP11-460G11.2, CT476828.20,
SCD5, FCRL5, SLCO1A2, CT476828.21, CT476828.5, ZNF695, DUX4L26, RP13-395E19.4, ZAN, DCDC1, BRS3, USP17L11, B4GALNT2, HOXD12, ANKRD31, CDH9, NOS2P3, CYSLTR1, HTN1, BAGE2, NME7, FAM86B3P, ODF2L, CYB5A, TTLL2,
USH2A, PACRGL, HCFC2P1, LDHAL6CP, ASTN2, CFAP43, SHISA9, LMX1B, DYNAP, KYNU, EXD1, UGT2A1, FSIP2, SLC35A3, FAM9B, CYP3A5, PRDM7, NLRP13, SFT2D2, CALB1, ZNF788P, GRAMD4P3, CFAP54, UMODL1, DNAH7,
FCRL4, STPG2, PUS7L, PIWIL1, CDC27P3, CCDC122, WTIP, SKA1, SRD5A1, CWH43, FTO, GNRHR2, ASB3, ZNF519, CCDC169, KLRD1, TMEM212, MYO5B, KCNH8, CTAGE16P, POTEC, OR52A1, PCDHA4, ACSM2A, MAS1,
HSD17B2, CPXCR1, UNC80, SSX3, TRPC5, PIK3C2G, POU6F2, OR4A14P, CECR7, RP11-10O17.1, DNAH14, RP11-153M7.3, ADAD1, MORC1, TEX9, TMCO5A, BANK1, ABCA12, PAX2, LRRIQ1, RAD51D, TRAPPC3L, INTU, ATP5F1AP10, MGAT4D

Transcription factor: HOXB13 (homeobox B13)
